Organism: Danio rerio
Source: Alliance of Genome Resources disease annotations
Evidence codes: IEA electronic annotation

Associated genes (1):
- g6pd (glucose-6-phosphate dehydrogenase): implicated via orthology, IEA based on G6pdx (Mmu)

Disease: favism
A glucosephosphate dehydrogenase deficiency characterized by a hemolytic reaction to consumption of broad beans.
Identifier: DOID:13628
Synonyms: Favisms; nonspherocytic hemolytic anemia due to G6PD deficiency
Parent terms: is a X-linked monogenic disease; is a congenital nonspherocytic hemolytic anemia; is a glucosephosphate dehydrogenase deficiency; is a Plant Poisoning; is a Foodborne Diseases
